# positive regulation of macrophage fusion

Organism: Sus scrofa
Source: Gene Ontology annotations
Aspect: biological process
Evidence codes: IEA electronic annotation

Any process that activates or increases the frequency, rate or extent of macrophage fusion.

Genes annotated directly: involved in, IEA (4):
ADAM9, TYROBP, TREM2, DCSTAMP

Identifier: GO:0034241
Parent terms: is a regulation of macrophage fusion; is a positive regulation of syncytium formation by plasma membrane fusion
Regulates: positively regulates macrophage fusion
